Organism: Homo sapiens
Source: miEAA, miRTarBase mature

microRNAs (21):
- hsa-miR-106a-5p
- hsa-miR-106b-5p
- hsa-miR-1226-3p
- hsa-miR-1255b-2-3p
- hsa-miR-17-5p
- hsa-miR-192-5p
- hsa-miR-196a-5p
- hsa-miR-20a-5p
- hsa-miR-215-5p
- hsa-miR-222-3p
- hsa-miR-4707-5p
- hsa-miR-484
- hsa-miR-500a-3p
- hsa-miR-5587-3p
- hsa-miR-5591-3p
- hsa-miR-619-3p
- hsa-miR-660-5p
- hsa-miR-6729-3p
- hsa-miR-6763-3p
- hsa-miR-7851-3p
- hsa-miR-93-5p

microRNA set: CCDC47
